positive regulation of fast-twitch skeletal muscle fiber contraction
Mus musculus, Gene Ontology annotations

Any process that activates or increases the frequency, rate or extent of fast-twitch skeletal muscle contraction.

Identifier: GO:0031448
Synonyms: positive regulation of fast-twitch skeletal muscle contraction; up regulation of fast-twitch skeletal muscle contraction; up-regulation of fast-twitch skeletal muscle contraction; upregulation of fast-twitch skeletal muscle contraction
Parent terms: is a regulation of fast-twitch skeletal muscle fiber contraction; is a positive regulation of striated muscle contraction
Regulates: positively regulates fast-twitch skeletal muscle fiber contraction
Aspect: biological process
Evidence codes: IEA electronic annotation; IMP mutant phenotype; ISO sequence orthology; ISS sequence or structural similarity

Genes annotated directly (3):
- Atp2a1 (ATPase, Ca++ transporting, cardiac muscle, fast twitch 1): involved in, ISS; IEA; ISO
- Mylk2 (myosin, light polypeptide kinase 2, skeletal muscle): involved in, ISO
- Actn3 (actinin alpha 3): involved in, IMP (occurs in fast muscle tissue) PMID:18178581
